Relations of Homo sapiens ASPSCR1 in curated interaction databases, through Pathway Commons

ASPSCR1 interacts with ADAMTSL4 (IntAct/BioGRID) [PMID 25416956]; AGL (BioGRID) [PMID 26344197]; ALPP (BioGRID) [PMID 18775313]; APP (BioGRID) [PMID 21832049]; ASAP1 (BioGRID) [PMID 35831314]; BANF1 (BioGRID) [PMID 26344197]; CCNF (BioGRID) [PMID 36114006]; CFTR (IntAct) [PMID 36012204]; CLK2 (IntAct/BioGRID) [PMID 32296183]; CUL1 (BioGRID) [PMID 28152074]; DCAF11 (BioGRID) [PMID 22863883]; DERA (BioGRID) [PMID 26344197]; DNAJC24 (BioGRID) [PMID 35271311]; EFTUD2 (BioGRID) [PMID 33961781]; ERBB2 (IntAct) [PMID 34591642]; EZH2 (BioGRID) [PMID 24457600]; FADS1 (IntAct/BioGRID) [PMID 28514442]; FAF1 (BioGRID) [PMID 26389662, 28443643]; FAM136A (IntAct/BioGRID) [PMID 28514442, 33961781]; FTL (BioGRID) [PMID 33961781]; GAPDH (IntAct/BioGRID) [PMID 26186194, 28514442, 33961781]; GET3 (IntAct/BioGRID) [PMID 28514442, 33961781]; GLTP (IntAct/BioGRID) [PMID 28514442, 33961781]; GLUL (IntAct/BioGRID) [PMID 26186194, 28514442, 33961781]; GOPC (BioGRID) [PMID 22610098].
ASPSCR1 interacts with HACL1 (IntAct/BioGRID) [PMID 28514442, 33961781]; HAO2 (IntAct/BioGRID) [PMID 28514442, 33961781]; HK1 (IntAct/BioGRID) [PMID 28514442, 33961781]; HLA-A (IntAct) [PMID 34591642]; HNRNPL (BioGRID) [PMID 28611215]; HPD (IntAct/BioGRID) [PMID 26186194, 28514442]; INCA1 (IntAct/BioGRID) [PMID 32296183]; KCTD3 (IntAct/BioGRID) [PMID 28514442, 33961781]; KRT31 (IntAct/BioGRID) [PMID 25416956]; KRTAP1-1 (IntAct/BioGRID) [PMID 32296183]; KRTAP10-8 (IntAct/BioGRID) [PMID 25416956]; MAN2C1 (BioGRID) [PMID 33961781]; MAT1A (IntAct/BioGRID) [PMID 26186194, 28514442, 33961781]; NDOR1 (BioGRID) [PMID 33961781]; NEDD4 (BioGRID) [PMID 19953087]; NOTCH2NLA (IntAct/BioGRID) [PMID 25416956]; NPLOC4 (BioGRID) [PMID 18775313, 26389662, 33961781]; NSF (BioGRID) [PMID 25078495]; NSFL1C (IntAct/BioGRID) [PMID 26389662, 28514442, 33961781]; NTRK1 (BioGRID) [PMID 25921289]; PHAX (IntAct/BioGRID) [PMID 21900206]; PINK1 (BioGRID) [PMID 31300519]; PIPSL (BioGRID) [PMID 33961781]; PLAA (IntAct) [PMID 18775313]; PPIB (IntAct/BioGRID) [PMID 30021884].
ASPSCR1 interacts with PREX1 (BioGRID) [PMID 33961781]; PSMD14 (BioGRID) [PMID 35530310]; RIGI (BioGRID) [PMID 32513696]; SEPHS1 (BioGRID) [PMID 33961781]; SERPINB2 (IntAct/BioGRID) [PMID 28514442, 33961781]; SHKBP1 (IntAct/BioGRID) [PMID 28514442, 33961781]; SLC12A9 (BioGRID) [PMID 33961781]; TACC3 (IntAct/BioGRID) [PMID 25416956]; TCF4 (IntAct/BioGRID) [PMID 25416956]; TNIK (IntAct) [PMID 31413325]; TRIM67 (BioGRID) [PMID 36215168]; UBC (BioGRID) [PMID 16196087]; UBXN10 (BioGRID) [PMID 26389662]; UBXN2A (IntAct/BioGRID) [PMID 26389662, 28514442, 33961781]; UBXN2B (IntAct/BioGRID) [PMID 26186194, 26389662, 28514442, 33961781]; UBXN6 (IntAct/BioGRID) [PMID 22337587, 26186194, 26389662, 28514442, 33961781]; UBXN7 (BioGRID) [PMID 26389662, 33961781]; UFD1 (BioGRID) [PMID 18775313]; URGCP (BioGRID) [PMID 33961781]; USP25 (BioGRID) [PMID 29773651]; VCP (IntAct/BioGRID) [PMID 18775313, 21900206, 22207755, 22350894, 23383273, 23443559 and 15 more]; VCPIP1 (BioGRID) [PMID 18775313]; VCPKMT (BioGRID) [PMID 23349634]; WEE2-AS1 (BioGRID) [PMID 36168628]; XAF1 (BioGRID) [PMID 33961781].
ASPSCR1 interacts with YTHDF1 (BioGRID) [PMID 26344197]; YTHDF2 (BioGRID) [PMID 26344197]; ZRANB1 (BioGRID) [PMID 35944360].